HOXB3 (Homo sapiens): relations recorded in MSigDB transcription factor motif sets

HOXB3 has its expression controlled by ALX1; AR; BACH1; BPTF; CDX2; CEBPA; CEBPG; CREB1; CRX; E4F1; ESRRA; FOXA1; FOXF2; FOXI1; FOXJ1; FOXO4; GATA6; GFI1; HNF1A; IRF1; IRF7; LEF1; MECOM; MYB; NFE2L1.
HOXB3 has its expression controlled by NKX2-1; NR2F2; NR3C1; PAX2; POU1F1; POU2F1; POU3F2; PPARA; RORA; RUNX1; RUNX2; STAT4; STAT5A; TCF3; TEAD1; TP53; TRAF4; ZNF384.